GO0043235 receptor complex
Homo sapiens, miEAA, miRWalk GO mature

microRNAs (60):
hsa-let-7c hsa-miR-7-5p hsa-miR-140-5p hsa-miR-130a-3p hsa-miR-199a-5p hsa-miR-340-5p hsa-miR-20a-5p hsa-miR-142-3p hsa-miR-548d-3p hsa-miR-26a-5p hsa-miR-125b-5p hsa-miR-302b-3p hsa-miR-192-5p hsa-miR-1-3p hsa-miR-559 hsa-miR-505-3p hsa-miR-181a-5p hsa-miR-326 hsa-miR-215-5p hsa-miR-98-5p hsa-miR-124-3p hsa-miR-18a-5p hsa-miR-148b-3p hsa-miR-590-5p hsa-miR-24-3p
hsa-miR-30d-5p hsa-let-7b-5p hsa-miR-186-5p hsa-miR-92a-3p hsa-miR-26b-5p hsa-let-7a-5p hsa-let-7d-5p hsa-miR-30b-5p hsa-miR-155-5p hsa-miR-21-5p hsa-miR-30c-5p hsa-miR-205-5p hsa-miR-17-5p hsa-let-7c-5p hsa-miR-128-3p hsa-miR-335-5p hsa-miR-19b-3p hsa-let-7f-5p hsa-miR-628-3p hsa-miR-125a-5p hsa-miR-19a-3p hsa-miR-204-5p hsa-miR-200a-3p hsa-miR-454-3p hsa-miR-331-3p
hsa-miR-199b-5p hsa-miR-372-3p hsa-miR-193b-3p hsa-miR-93-5p hsa-miR-16-5p hsa-miR-221-3p hsa-miR-101-3p hsa-miR-130b-3p hsa-miR-22-3p hsa-miR-940
